Relations of Homo sapiens AJM1 in curated interaction databases, through Pathway Commons

AJM1 interacts with PRKAG3 (BioGRID) [PMID 31900314]; VIRMA (BioGRID) [PMID 29507755].